# Megarbane Jalkh syndrome

Organism: Homo sapiens
Source: Enrichr library Rare Diseases GeneRIF ARCHS4 Predictions
Set type: genes associated with a disease
Resource: https://www.ncbi.nlm.nih.gov/gene/about-generif

Genes (200):
BEST1, SCAND2P, DOHH, ZNF646, WDR31, RABL6, TIGD5, KRT8P29, LRFN4, MPI, MLST8, CACTIN, ARHGDIA, ZBTB6, MZF1, SURF6, MSLNL, CCDC57, PRR25, DRC9, PRSS53, SNF8, SLFNL1, C11orf91, RP11-152F13.13,
C20orf144, UFSP1, KAZALD1, FRMD7, CFAP410, SPIRE2, WFIKKN1, AMH, CBFA2T2, VIPR2, CABLES2, IL17C, HAGHL, PAQR4, MAP3K12, TLCD3A, C1QL1, SLC25A10, FOXD4L3, SLC33A2, OLIG2, FSCN2, COX20, GPR179, TEDC2,
HEXIM1, IFFO1, ACTL11P, BRICD5, CIAO3, KBTBD4, APC2, ZNF79, METRN, CSPG4P10, PLCD3, RP11-551L14.7, DNAH17, CTB-60B18.10, B3GALT4, RGMA, SLC27A1, RTEL1-TNFRSF6B, MAPK15, LENEP, CSPG4P11, MAMDC4, CDT1, DUS1L, LZTR1,
MFSD12, CIMAP1B, ZNF276, TMEM120B, MCRIP2, DMPK, ZSWIM4, RCE1, ZNHIT2, PHOX2A, NTN3, CARD14, FAM181B, GGA1, HSD17B1P1, TEX2, NQO2, FOXD4L4, TTYH1, SFXN2, ASB6, DVL2, CIMAP1A, SLC46A1, SLC35E3,
SLC35B2, GLIS2, TAS1R3, CCDC24, FDPSP8, TMPRSS9, CA15P1, AJM1, AC006014.8, ZBTB12, OPA3, RNF225, E4F1, ANKLE2, SARM1, C8orf82, TRIM52, C15orf40, DACT3, FAM131A, TRIM41, SPHK2, BCAN, PEX26, FZR1,
SIGLEC11, GGCX, RP11-22B23.2, RXFP4, GGA3, TMEM184A, PEX39, MSH4, IGHVII-30-43, CTU2, MROH2A, KRABD2, S1PR3, CSNK1D, RP11-69H7.2, ZNF814, COL20A1, MC1R, PTOV1, MST1, KLB, GAREM2, DNAAF8, SLC34A3, PTGER1,
EME2, ZNF831, MCCD1, DNASE1L2, RP11-744K17.3, TSSK5P, LRRC24, CBX8, RP5-935K16.2, OLIG1, INPP5E, PANO1, ARHGAP39, TMC5, FOXD4L1, PGAM5, DGCR8, ANTKMT, SPSB2, GLI4, TLCD1, QRFP, ST3GAL2, CICP16, RNF224,
SLC9A5, MRNIP, CGB7, ZNF629, CHRNG, RAB26, GSTT1, OR6L2P, FREY1, ADCYAP1R1, RAB11FIP3, TONSL, ACP4, P2RX2, ARFGAP2, KRT87P, SOX8, ZNF446, P2RY11, AC004980.7, CTD-2521M24.13, ZNF324, WNK4, GTF2IRD2, JMJD8
